Organism: Homo sapiens
Source: DSigDB
Evidence: PubChem bioassay activity

Targets (8):
- ALOX15 (arachidonate 15-lipoxygenase): Potency 12.5893 uM
- CYP1A2 (cytochrome P450 family 1 subfamily A member 2)
- CYP2C19 (cytochrome P450 family 2 subfamily C member 19): Potency 1.9953 uM
- CYP2D6 (cytochrome P450 family 2 subfamily D member 6 (gene/pseudogene)): Potency 0.1 uM
- CYP3A4 (cytochrome P450 family 3 subfamily A member 4): Potency 15.8489 uM
- MAPK1 (mitogen-activated protein kinase 1): Potency 39.8107 uM
- TDP1 (tyrosyl-DNA phosphodiesterase 1): Potency 5.1735 uM; Potency 6.5131 uM; Potency 21.136 uM; Potency 26.6086 uM
- TP53 (tumor protein p53): Potency 25.1189 uM

Compound: RS-17053
